Organism: Homo sapiens
Source: KEA3, STRING.bind library
Content: physical partners from STRING

Interacting proteins (212):
A1BG-AS1, ABCE1, APPL1, APPL2, ARFGAP1, ARFGAP2, ARFGAP3, ATR, BARD1, BDNF, BIRC6, BOLA2, BOLA2B, BTRC, CACUL1, CAPZB, CARD10, CARD11, CARD14, CASK, CBL, CBLB, CBLC, CD4, CLIP4,
CORIN, CRK, CRKL, CUL1, CUL2, CUL3, CUL4A, CUL4B, CUL5, DCTN5, DLG1, DLG2, DLG3, DLG4, DLG5, DNAJC6, DNMBP, DST, DVL1, DVL2, DVL3, EGFR, ERBB2, ERBB3, ERBB4,
FAU, FBXW11, FLNA, GAK, GAS7, GRAP, GRAP2, GRAPL, GRB2, GRID2IP, GRIN1, GUK1, HACE1, IGDCC3, INPP5B, INPP5D, INPP5E, INPP5J, INPP5K, INPPL1, INS, INS-IGF2, IQGAP1, ISG15, ITGB1,
ITGB2, ITGB3, ITGB4, ITGB5, ITGB6, ITGB7, ITGB8, ITGBL1, ITSN1, ITSN2, KIF16B, LNX1, LRGUK, LRIT1, LRIT3, LRRK1, LRRK2, MAGI3, MAP3K1, MAP3K14, MAP3K19, MAP3K2, MAP3K3, MICALL2, MPP1,
MPP2, MPP3, MPP4, MPP7, MTOR, NEDD8, NEDD8-MDP1, NGF, NTF3, NTF4, OAS3, OASL, OCRL, PALS1, PALS2, PATJ, PDZD2, PDZRN3, PDZRN4, PI4KA, PI4KB, PIDD1, PIK3C2A, PIK3C2B, PIK3C2G,
PIK3C3, PIK3CA, PIK3CB, PIK3CD, PIK3CG, PPEF1, PPEF2, PPP1CA, PPP1CB, PPP1CC, PPP2CA, PPP2CB, PPP3CA, PPP3CB, PPP3CC, PPP4C, PPP5C, PPP5D1P, PPP6C, PRKDC, PTPRQ, RAD23A, RAD23B, REL, RELB,
RNF151, RNF41, RPS27A, RYK, SCAND3, SDK2, SGK3, SH2D1A, SH2D1B, SH3PXD2A, SH3PXD2B, SHANK1, SHANK2, SKP1, SLF1, SMG1, SPTA1, SPTAN1, SPTB, SPTBN1, SPTBN2, SPTBN4, SPTBN5, SYNJ1, SYNJ2,
TEP1, TRAF1, TRAF2, TRAF3, TRAF4, TRAF5, TRAF6, TRAF7, TRRAP, UBA1, UBA52, UBA6, UBA7, UBB, UBBP4, UBC, UBD, UBE2C, UBE2G2, UBE2J1, UBE2K, UBL4A, UBL4B, UBL7, UBQLN1,
UBQLN2, UBQLN3, UBQLN4, UBQLNL, USH2A, USO1, USP32, WAS, WASL, WDR38, WDR64, ZFAND4

Kinase: RNASEL (ribonuclease L)
